# WIZ (WIZ zinc finger)

Organism: Homo sapiens
Source: ChEA3, GTEx co-expression library
Content: the 300 genes whose expression follows the factor's most closely across GTEx samples

Co-expressed genes (300):
DMWD, STRN4, BAP1, TUSC1, ARHGAP35, GPR156, COPRS, PRRC2A, DHX30, AKR1E2, RAB11FIP5, GPR135, TSPYL5, C22orf23, FAM228A, PACRGL, FBXW5, GPR137, EID3, RNF126P1, MEA1, HSF2BP, MOV10L1, IHO1, PPP1R12C,
ZNF677, KRABD1, TEX14, MEX3D, TUBB4B, LRRC73, GSTM3, LINC00654, RPL39L, ADAD2, DMRTB1, REXO1, SLC39A3, NKAPL, DNAJC5G, TRIM28, CCNY, KLF17, FKBP6, CCDC158, MSL3B, KCTD19, DNM1P46, EXD1, RFX2,
SAYSD1, CCDC87, RNF17, DDX43, IFT54, AGBL5, KHDRBS3, RNF216, FAM225B, NAA11, MORC2, NUP188, LINC01206, RBMXL2, PRR19, ZNF574, AP4M1, TBL2, ZNF541, LINC00865, EIF4ENIF1, LINC00837, LINC00661, DNAAF8, POM121L2,
JHY, CCDC116, YBX2, ANKRD30BL, SLC25A31, PPM1G, TCAM1P, SLC6A16, DDX4, HORMAD2, STK31, C19orf44, DMRTC2, TUBA3C, MYADML, STKLD1, IFT22, KRT18P55, C8orf88, SPESP1, C5orf47, GRIK5, CCDC172, SPATA22, LINC01015,
RBM46, SHCBP1L, MEX3B, TSPYL6, CUL1, CAPN11, TUBG1, RUVBL2, DCAF4L2, SPATA8, SETD1A, PHF13, ASZ1, ADAM32, ZPBP2, ADAM2, TKTL2, IFT122, PHF7, WDR87, LINC02475, PIWIL1, LINC00905, C1orf167, SPATA33,
PTDSS2, LINC01838, FAM225A, SCAF1, LINC00567, NUP210L, IPO5, PCSK4, LINC02076, SPINK2, TERB1, SYCP3, C1orf94, IZUMO4, LINC01016, ZMYND10, UBE2J2, MEIOB, PFN4, FOXN4, SAE1, TMEM225B, ACR, TDRG1, MAEL,
HDGFL1, COX8C, LDHAL6B, ANP32A, REXO5, LRTOMT, LINC02901, TCP10L3, SYNGR4, GLB1L, MAJIN, LRRC27, SPACA9, LINC01606, IQUB, HSF5, SMC1B, AP2A1, TDRD1, TMPRSS12, SLC25A3P1, SPDYA, COX6B2, DSCR8, LRWD1,
DAZL, SOHLH2, FBRS, CCDC42, NELFE, PLEKHG4, ZPBP, PRPS1L1, GGN, SYCE3, MORN5, AKNAD1, TUBA3D, KDM4D, LINC00930, LEF1-AS1, DUSP15, PTPA, C9orf43, KLHL10, RPL10L, KDM5B, ACTL10, FAM186B, CATSPERD,
FAR2P1, C16orf90, GPX4, NRAV, ZNF728, C1orf56, MAP1S, TDRD10, REC114, CCDC136, USP29, PIWIL2, ZC3H14, TERB2, GIT1, CCDC89, UBE2L5, SLCO6A1, SPA17, TULP2, MARCHF10, C16orf95, RNF113B, ACRBP, PCYT2,
SYCP1, RBAKDN, PRKACG, TOPAZ1, CXADRP3, ATP8B5P, HORMAD1, LDHC, MORC1, SYCE1, NUTM1, CHCT1, FNDC11, ROPN1, GLIPR1L2, INCA1, LIAT1, PPP3R2, DPY19L2P2, MROH2B, LINC01815, SPECC1L, CIMAP1C, CETN1, CCER1,
ADAM30, DYDC1, ACTRT3, CBX2, ANKRD42, POTEC, TMEM239, SOX30, TDRD12, CREB3, CFAP184, MEIOC, POM121L12, MARCHF11, ELP5, FBXO24, LINC00879, REDIC1, ZNRF4, WDR62, SAC3D1, SPATA31D1, PLAAT5, IL13, CFAP300,
RSPH6A, EFCAB6, EPHA6, COX7B2, DRC10, LINC00477, SLC9B1, ACTL7B, PAPOLB, TSACC, MGAT4D, PSORS1C1, TDRD5, TEX15, ODF2, RANBP3, SPACA1, CCDC169, ANKRD53, YBX1, PABPC3, LINC00898, GARIN5B, FAM53A, ZNHIT2
